microRNA set: WDR83OS
Species: Homo sapiens
Database: miEAA, miRTarBase mature

microRNAs (12):
hsa-miR-6849-5p, hsa-miR-4501, hsa-miR-5191, hsa-miR-4650-5p, hsa-miR-26b-5p, hsa-miR-376c-5p, hsa-miR-92a-3p, hsa-miR-8066, hsa-miR-376b-5p, hsa-miR-4698, hsa-miR-4524b-3p, hsa-miR-3681-5p
